Epigastric Pain
Homo sapiens, Harmonizome dataset DisGeNET Gene-Phenotype Associations

Link: https://www.disgenet.org/browser/0/1/0/C0232493
Set type: phenotype
Association: gene-phenotype associations curated from genetic association studies
Measurement: genetic association by data aggregation from genome-wide association and other genetic association studies

Genes (16):
CRP, BSND, CTNNB1, FAP, SLC26A4, FFAR2, CFI, PRSS2, REM1, GNB3, CD46, PTGDS, CFH, ARL2BP, MIF, MET
